# CEDNIK syndrome

Organism: Danio rerio
Source: Alliance of Genome Resources disease annotations
Evidence codes: IEA electronic annotation; TAS traceable author statement

A syndrome that has material basis in homozygous mutation in the SNAP29 gene and characterized by a unique constellation of clinical manifestations including microcephaly, severe neurologic impairment, psychomotor retardation, failure to thrive, facial dysmoprhism, palmoplantar keratoderma and late-onset ichthyosis.

Associated genes (1):
- snap29 (synaptosome associated protein 29): implicated via orthology, IEA based on SNAP29 (Hsa), Snap29 (Mmu) | implicated, TAS (sa13359) PMID:30718891

Identifier: DOID:0060337
Synonyms: cerebral dysgenesis, neuropathy, ichthyosis and keratoderma syndrome; cerebral dysgenesis, neuropathy, ichthyosis, and palmoplantar keratoderma syndrome
Parent terms: is a autosomal recessive disease; is a palmoplantar keratosis; is a Neurocutaneous Syndromes
